regulation of vacuole organization
Candida tropicalis MYA-3404, Gene Ontology annotations

Any process that modulates the frequency, rate or extent of a process involved in the formation, arrangement of constituent parts, or disassembly of a vacuole.

Identifier: GO:0044088
Synonyms: regulation of vacuole organisation
Parent terms: is a regulation of organelle organization
Regulates: regulates vacuole organization
Aspect: biological process
Evidence codes: IEA electronic annotation

Genes annotated directly (1):
- ZCF8 (Zcf8p): acts upstream of or within, IEA
